Relations of Homo sapiens TIMD4 in curated interaction databases, through Pathway Commons

TIMD4 interacts with ACTC1 (BioGRID) [PMID 30890647]; AFG2A (BioGRID) [PMID 33961781]; AFG2B (BioGRID) [PMID 33961781]; CFTR (IntAct) [PMID 35156780]; CINP (BioGRID) [PMID 33961781]; FN1 (BioGRID) [PMID 30451988]; GALT (BioGRID) [PMID 33961781]; ITGB5 (BioGRID) [PMID 30451988]; SEMG1 (BioGRID) [PMID 33961781]; SEMG2 (BioGRID) [PMID 33961781]; SERPINB9 (BioGRID) [PMID 33961781]; SPRR3 (BioGRID) [PMID 33961781]; SPTBN4 (BioGRID) [PMID 33961781]; ST3GAL3 (BioGRID) [PMID 33961781].